Salmeterol CTD 00002421
Homo sapiens, Enrichr library DSigDB

Set type: genes related to a drug: targets, kinase assay hits, perturbation signatures and literature links
Resource: http://tanlab.ucdenver.edu/DSigDB/DSigDBv1.0/

Genes (33):
- ADRB1 (adrenoceptor beta 1)
- ADRB2 (adrenoceptor beta 2)
- ADRB3 (adrenoceptor beta 3)
- APAF1 (apoptotic peptidase activating factor 1)
- AR (androgen receptor)
- BCL2 (BCL2 apoptosis regulator)
- CASP3 (caspase 3)
- CASP8 (caspase 8)
- CCL11 (C-C motif chemokine ligand 11)
- CCL2 (C-C motif chemokine ligand 2)
- CFTR (CF transmembrane conductance regulator)
- CSF2 (colony stimulating factor 2)
- CYP2C8 (cytochrome P450 family 2 subfamily C member 8)
- DUSP1 (dual specificity phosphatase 1)
- H4C16 (H4 histone 16)
- MAP4K2 (mitogen-activated protein kinase kinase kinase kinase 2)
- MAPK1 (mitogen-activated protein kinase 1)
- MAPK3 (mitogen-activated protein kinase 3)
- NFKBIA (NFKB inhibitor alpha)
- NHERF1 (NHERF family PDZ scaffold protein 1)
- NPY1R (neuropeptide Y receptor Y1)
- NPY2R (neuropeptide Y receptor Y2)
- NR3C1 (nuclear receptor subfamily 3 group C member 1)
- PPARG (peroxisome proliferator activated receptor gamma)
- RELA (RELA proto-oncogene, NF-kB subunit)
- RNASE2 (ribonuclease A family member 2)
- RNASE3 (ribonuclease A family member 3)
- SLC12A5 (solute carrier family 12 member 5)
- SLC22A3 (solute carrier family 22 member 3)
- SLC5A7 (solute carrier family 5 member 7)
- SLPI (secretory leukocyte peptidase inhibitor)
- TDP1 (tyrosyl-DNA phosphodiesterase 1)
- TNF (tumor necrosis factor)
